Organism: Candida parapsilosis CDC317
Source: Gene Ontology annotations
Aspect: biological process
Evidence codes: IEA electronic annotation

Genes annotated directly: acts upstream of or within, IEA (8):
- HYS2 (DNA-directed DNA polymerase delta subunit)
- POL3 (DNA-directed DNA polymerase delta)
- POL30 (proliferating cell nuclear antigen)
- RFC1 (replication factor C subunit 1)
- RFC2 (replication factor C subunit 2)
- RFC3 (replication factor C subunit 3)
- RFC4 (replication factor C subunit 4)
- RFC5 (replication factor C subunit 5)

Further genes annotated to more specific terms (6):
CPAR2_102310, CPAR2_206860, DNA2, PIF1, POL2, PSF1

GO term: DNA strand elongation involved in DNA replication
The process in which an existing DNA strand is extended by activities including the addition of nucleotides to the 3' end of the strand, complementary to an existing template, as part of DNA replication.
Identifier: GO:0006271
Synonyms: DNA replication elongation
Parent terms: is a DNA strand elongation; part of DNA-templated DNA replication
Child terms with annotated genes: leading strand elongation (1); lagging strand elongation (5); DNA strand elongation involved in cell cycle DNA replication (5)
